# ventral head epidermis primordium (part 1 of 2)

Organism: Drosophila melanogaster
Source: Alliance of Genome Resources curated wild-type expression

A(n) primordium that develops into some ventral head epidermis. It develops from some antennal anlage.

Genes expressed here (454):
- 18w: (embryonic stage 11, RNA in situ); (embryonic stage 12, RNA in situ)
- Acf: (embryonic stage 10, RNA in situ); (embryonic stage 9, RNA in situ)
- achi: (embryonic stage 9, RNA in situ); (embryonic stage 10, RNA in situ)
- Adgf-A: (embryonic stage 10, RNA in situ); (embryonic stage 9, RNA in situ)
- Akap200: (embryonic stage 12, RNA in situ); (embryonic stage 11, RNA in situ)
- Alh: (embryonic stage 10, RNA in situ); (embryonic stage 9, RNA in situ)
- Ama: (embryonic stage 9, RNA in situ); (embryonic stage 10, RNA in situ)
- aos (argos): (embryonic stage 9, RNA in situ); (embryonic stage 10, RNA in situ)
- Aos1: (embryonic stage 10, RNA in situ); (embryonic stage 9, RNA in situ)
- apt: (embryonic stage 9, RNA in situ); (embryonic stage 12, RNA in situ); 2 more
- Art4: (embryonic stage 9, RNA in situ); (embryonic stage 10, RNA in situ)
- asf1: (embryonic stage 9, RNA in situ); (embryonic stage 10, RNA in situ)
- ASPP: (embryonic stage 9, RNA in situ); (embryonic stage 10, RNA in situ)
- ATPsyndelta: (embryonic stage 10, RNA in situ); (embryonic stage 9, RNA in situ)
- ATPsynG: (embryonic stage 10, RNA in situ); (embryonic stage 9, RNA in situ)
- Atu: (embryonic stage 10, RNA in situ); (embryonic stage 9, RNA in situ)
- aurB: (embryonic stage 10, RNA in situ); (embryonic stage 9, RNA in situ)
- Awh (Arrowhead): (embryonic stage 9, RNA in situ); (embryonic stage 10, RNA in situ)
- B-H2: (embryonic stage 11, RNA in situ); (embryonic stage 12, RNA in situ); 2 more
- babos: (embryonic stage 9, RNA in situ); (embryonic stage 10, RNA in situ)
- bard: (embryonic stage 10, RNA in situ); (embryonic stage 9, RNA in situ); 2 more
- BEAF-32: (embryonic stage 9, RNA in situ); (embryonic stage 10, RNA in situ)
- betaTub56D: (embryonic stage 11, RNA in situ); (embryonic stage 12, RNA in situ)
- bi: (embryonic stage 9, RNA in situ); (embryonic stage 10, RNA in situ)
- Bili: (embryonic stage 12, RNA in situ); (embryonic stage 9, RNA in situ); 2 more
- Blimp-1: (embryonic stage 9, RNA in situ); (embryonic stage 10, RNA in situ)
- bnb (bangles and beads): (embryonic stage 10, RNA in situ); (embryonic stage 9, RNA in situ)
- BNIP3: (embryonic stage 10, RNA in situ); (embryonic stage 9, RNA in situ); 2 more
- Boh1 (Buddy of Hmr 1): (embryonic stage 10, RNA in situ); (embryonic stage 9, RNA in situ)
- bora: (embryonic stage 11, RNA in situ); (embryonic stage 10, RNA in situ); 2 more
- borr: (embryonic stage 10, RNA in situ); (embryonic stage 9, RNA in situ)
- brat (brain tumor): (embryonic stage 9, RNA in situ); (embryonic stage 10, RNA in situ)
- Brd7-9: (embryonic stage 10, RNA in situ); (embryonic stage 9, RNA in situ)
- brk: (embryonic stage 11, RNA in situ); (embryonic stage 9, RNA in situ); 2 more
- brwl: (embryonic stage 10, RNA in situ); (embryonic stage 9, RNA in situ)
- bsk: (embryonic stage 10, RNA in situ); (embryonic stage 9, RNA in situ)
- btd: (embryonic stage 11, RNA in situ); (embryonic stage 10, RNA in situ); 2 more
- Btk: (embryonic stage 9, RNA in situ); (embryonic stage 10, RNA in situ)
- btn: (embryonic stage 11, RNA in situ); (embryonic stage 12, RNA in situ)
- bwa: (embryonic stage 10, RNA in situ); (embryonic stage 9, RNA in situ)
- Cad74A: (embryonic stage 9, RNA in situ); (embryonic stage 10, RNA in situ)
- Caf1-55: (embryonic stage 9, RNA in situ); (embryonic stage 10, RNA in situ)
- CalpA: (embryonic stage 9, RNA in situ); (embryonic stage 10, RNA in situ)
- Calr: (embryonic stage 12, RNA in situ); (embryonic stage 11, RNA in situ)
- Cam: (embryonic stage 10, RNA in situ); (embryonic stage 9, RNA in situ)
- cas: (embryonic stage 10, RNA in situ); (embryonic stage 9, RNA in situ)
- cathD: (embryonic stage 10, RNA in situ); (embryonic stage 9, RNA in situ)
- CBP: (embryonic stage 10, RNA in situ); (embryonic stage 9, RNA in situ)
- Cdc6: (embryonic stage 9, RNA in situ); (embryonic stage 10, RNA in situ)
- Cdk1: (embryonic stage 9, RNA in situ); (embryonic stage 10, RNA in situ)
- Cdk2: (embryonic stage 10, RNA in situ); (embryonic stage 9, RNA in situ)
- Cdk7 (Cyclin-dependent kinase 7): (embryonic stage 9, RNA in situ); (embryonic stage 10, RNA in situ)
- CenG1A: (embryonic stage 10, RNA in situ); (embryonic stage 9, RNA in situ)
- CG10348: (embryonic stage 11, RNA in situ); (embryonic stage 12, RNA in situ)
- CG10479: (embryonic stage 10, RNA in situ); (embryonic stage 9, RNA in situ)
- CG10939: (embryonic stage 10, RNA in situ); (embryonic stage 9, RNA in situ)
- CG11164: (embryonic stage 9, RNA in situ); (embryonic stage 10, RNA in situ)
- CG11275: (embryonic stage 12, RNA in situ); (embryonic stage 11, RNA in situ)
- CG11696 (uncharacterized protein): (embryonic stage 9, RNA in situ); (embryonic stage 10, RNA in situ)
- CG11755 (uncharacterized protein): (embryonic stage 10, RNA in situ); (embryonic stage 9, RNA in situ)
- CG11791: (embryonic stage 9, RNA in situ); (embryonic stage 10, RNA in situ)
- CG12391: (embryonic stage 9, RNA in situ); (embryonic stage 10, RNA in situ)
- CG12420 (uncharacterized protein): (embryonic stage 12, RNA in situ); (embryonic stage 9, RNA in situ); 2 more
- CG12581: (embryonic stage 10, RNA in situ); (embryonic stage 12, RNA in situ); 2 more
- CG12592: (embryonic stage 10, RNA in situ); (embryonic stage 9, RNA in situ)
- CG12708: (embryonic stage 9, RNA in situ); (embryonic stage 10, RNA in situ)
- CG13894: (embryonic stage 9, RNA in situ); (embryonic stage 11, RNA in situ); 2 more
- CG13912: (embryonic stage 10, RNA in situ); (embryonic stage 9, RNA in situ)
- CG1416: (embryonic stage 12, RNA in situ); (embryonic stage 11, RNA in situ)
- CG1440: (embryonic stage 9, RNA in situ); (embryonic stage 10, RNA in situ)
- CG14561: (embryonic stage 10, RNA in situ); (embryonic stage 9, RNA in situ)
- CG14722 (uncharacterized protein): (embryonic stage 9, RNA in situ); (embryonic stage 10, RNA in situ)
- CG14937: (embryonic stage 9, RNA in situ); (embryonic stage 10, RNA in situ)
- CG15696: (embryonic stage 10, RNA in situ); (embryonic stage 9, RNA in situ)
- CG1622: (embryonic stage 10, RNA in situ); (embryonic stage 9, RNA in situ)
- CG1663: (embryonic stage 10, RNA in situ); (embryonic stage 9, RNA in situ)
- CG17724: (embryonic stage 10, RNA in situ); (embryonic stage 9, RNA in situ)
- CG17786: (embryonic stage 10, RNA in situ); (embryonic stage 9, RNA in situ)
- CG2915: (embryonic stage 10, RNA in situ); (embryonic stage 9, RNA in situ)
- CG30427: (embryonic stage 10, RNA in situ); (embryonic stage 9, RNA in situ)
- CG3097: (embryonic stage 11, RNA in situ); (embryonic stage 9, RNA in situ); 2 more
- CG31365: (embryonic stage 9, RNA in situ); (embryonic stage 10, RNA in situ)
- CG3184: (embryonic stage 10, RNA in situ); (embryonic stage 9, RNA in situ)
- CG32066: (embryonic stage 10, RNA in situ); (embryonic stage 9, RNA in situ)
- CG32354: (embryonic stage 9, RNA in situ); (embryonic stage 10, RNA in situ)
- CG3430: (embryonic stage 10, RNA in situ); (embryonic stage 9, RNA in situ)
- CG3732: (embryonic stage 10, RNA in situ); (embryonic stage 9, RNA in situ)
- CG3764: (embryonic stage 10, RNA in situ); (embryonic stage 9, RNA in situ)
- CG3842: (embryonic stage 12, RNA in situ); (embryonic stage 11, RNA in situ)
- CG3847: (embryonic stage 9, RNA in situ); (embryonic stage 10, RNA in situ)
- CG4230 (uncharacterized protein): (embryonic stage 9, RNA in situ); (embryonic stage 10, RNA in situ)
- CG42342: (embryonic stage 12, RNA in situ); (embryonic stage 10, RNA in situ); 2 more
- CG42724 (uncharacterized protein): (embryonic stage 9, RNA in situ); (embryonic stage 10, RNA in situ)
- CG43693: (embryonic stage 10, RNA in situ); (embryonic stage 9, RNA in situ)
- CG43980 (uncharacterized protein): (embryonic stage 11, RNA in situ); (embryonic stage 10, RNA in situ); 2 more
- CG4452: (embryonic stage 9, RNA in situ); (embryonic stage 10, RNA in situ)
- CG4455 (uncharacterized protein): (embryonic stage 11, RNA in situ); (embryonic stage 10, RNA in situ); 2 more
- CG4951 (uncharacterized protein): (embryonic stage 9, RNA in situ); (embryonic stage 10, RNA in situ)
- CG5033: (embryonic stage 10, RNA in situ); (embryonic stage 9, RNA in situ)
- CG5160: (embryonic stage 10, RNA in situ); (embryonic stage 9, RNA in situ)
- CG5235: (embryonic stage 10, RNA in situ); (embryonic stage 9, RNA in situ)
- CG6693: (embryonic stage 10, RNA in situ); (embryonic stage 9, RNA in situ)
- CG6791: (embryonic stage 9, RNA in situ); (embryonic stage 10, RNA in situ)
- CG7182: (embryonic stage 10, RNA in situ); (embryonic stage 9, RNA in situ)
- CG7457: (embryonic stage 10, RNA in situ); (embryonic stage 9, RNA in situ)
- CG7800: (embryonic stage 9, RNA in situ); (embryonic stage 10, RNA in situ)
- CG8001: (embryonic stage 10, RNA in situ); (embryonic stage 9, RNA in situ)
- CG8478: (embryonic stage 10, RNA in situ); (embryonic stage 9, RNA in situ)
- CG9135: (embryonic stage 10, RNA in situ); (embryonic stage 9, RNA in situ)
- CG9514: (embryonic stage 9, RNA in situ); (embryonic stage 10, RNA in situ)
- chif (chiffon): (embryonic stage 10, RNA in situ); (embryonic stage 9, RNA in situ)
- chinmo: (embryonic stage 9, RNA in situ); (embryonic stage 10, RNA in situ)
- chk: (embryonic stage 10, RNA in situ); (embryonic stage 9, RNA in situ)
- chn: (embryonic stage 9, RNA in situ); (embryonic stage 10, RNA in situ)
- Chrac-14: (embryonic stage 10, RNA in situ); (embryonic stage 9, RNA in situ)
- ci: (embryonic stage 12, RNA in situ); (embryonic stage 11, RNA in situ); 2 more
- cic: (embryonic stage 9, RNA in situ); (embryonic stage 10, RNA in situ)
- comm: (embryonic stage 11, RNA in situ); (embryonic stage 12, RNA in situ); 2 more
- comm2: (embryonic stage 9, RNA in situ); (embryonic stage 10, RNA in situ)
- Coop: (embryonic stage 9, RNA in situ); (embryonic stage 10, RNA in situ)
- corto: (embryonic stage 10, RNA in situ); (embryonic stage 9, RNA in situ)
- Cph (Chronophage): (embryonic stage 10, RNA in situ); (embryonic stage 9, RNA in situ)
- Cpsf73: (embryonic stage 10, RNA in situ); (embryonic stage 9, RNA in situ)
- croc: (embryonic stage 9, RNA in situ); (embryonic stage 10, RNA in situ)
- ctp: (embryonic stage 9, RNA in situ); (embryonic stage 10, RNA in situ)
- Ctr9: (embryonic stage 9, RNA in situ); (embryonic stage 10, RNA in situ)
- cutlet: (embryonic stage 10, RNA in situ); (embryonic stage 9, RNA in situ)
- CycA: (embryonic stage 9, RNA in situ); (embryonic stage 10, RNA in situ)
- CycB: (embryonic stage 9, RNA in situ); (embryonic stage 10, RNA in situ)
- CycB3: (embryonic stage 10, RNA in situ); (embryonic stage 9, RNA in situ)
- CycE: (embryonic stage 10, RNA in situ); (embryonic stage 9, RNA in situ)
- Cyt-b5: (embryonic stage 9, RNA in situ); (embryonic stage 10, RNA in situ); 2 more
- D: (embryonic stage 12, RNA in situ); (embryonic stage 9, RNA in situ); 2 more
- D19A: (embryonic stage 11, RNA in situ); (embryonic stage 12, RNA in situ)
- DAAM: (embryonic stage 9, RNA in situ); (embryonic stage 10, RNA in situ)
- dac: (embryonic stage 10, RNA in situ); (embryonic stage 9, RNA in situ)
- dachs: (embryonic stage 11, RNA in situ); (embryonic stage 12, RNA in situ)
- dan (distal antenna): (embryonic stage 9, RNA in situ); (embryonic stage 10, RNA in situ)
- danr: (embryonic stage 9, RNA in situ); (embryonic stage 10, RNA in situ)
- dbo: (embryonic stage 10, RNA in situ); (embryonic stage 9, RNA in situ)
- Delta (delta): (embryonic stage 10, RNA in situ); (embryonic stage 9, RNA in situ)
- Dg: (embryonic stage 9, RNA in situ); (embryonic stage 10, RNA in situ); 2 more
- Diap1: (embryonic stage 9, RNA in situ); (embryonic stage 10, RNA in situ)
- Dll: (embryonic stage 11, RNA in situ); (embryonic stage 12, RNA in situ)
- dlp: (embryonic stage 11, RNA in situ); (embryonic stage 9, RNA in situ); 2 more
- DnaJ-1: (embryonic stage 11, RNA in situ); (embryonic stage 12, RNA in situ)
- dnk: (embryonic stage 9, RNA in situ); (embryonic stage 10, RNA in situ)
- dnr1: (embryonic stage 9, RNA in situ); (embryonic stage 10, RNA in situ)
- Doc1 (Dorsocross1): (embryonic stage 10, RNA in situ); (embryonic stage 9, RNA in situ)
- Doc2: (embryonic stage 9, RNA in situ); (embryonic stage 10, RNA in situ)
- Doc3: (embryonic stage 10, RNA in situ); (embryonic stage 9, RNA in situ)
- dpa: (embryonic stage 10, RNA in situ); (embryonic stage 9, RNA in situ)
- dpn: (embryonic stage 12, RNA in situ); (embryonic stage 11, RNA in situ)
- dpr20: (embryonic stage 10, RNA in situ); (embryonic stage 9, RNA in situ)
- drl: (embryonic stage 10, RNA in situ); (embryonic stage 12, RNA in situ); 2 more
- drongo: (embryonic stage 10, RNA in situ); (embryonic stage 9, RNA in situ)
- Dus2: (embryonic stage 10, RNA in situ); (embryonic stage 9, RNA in situ)
- dve: (embryonic stage 10, RNA in situ); (embryonic stage 9, RNA in situ)
- E(spl)m2-BFM: (embryonic stage 9, RNA in situ); (embryonic stage 10, RNA in situ)
- E(spl)m3-HLH: (embryonic stage 12, RNA in situ); (embryonic stage 10, RNA in situ); 2 more
- E(spl)m5-HLH: (embryonic stage 10, RNA in situ); (embryonic stage 9, RNA in situ); 2 more
- E(spl)m7-HLH: (embryonic stage 11, RNA in situ); (embryonic stage 12, RNA in situ); 2 more
- E(spl)m8-HLH: (embryonic stage 12, RNA in situ); (embryonic stage 11, RNA in situ); 2 more
- E(spl)mbeta-HLH: (embryonic stage 9, RNA in situ); (embryonic stage 10, RNA in situ)
- E(spl)mdelta-HLH: (embryonic stage 10, RNA in situ); (embryonic stage 12, RNA in situ); 2 more
- E(spl)mgamma-HLH (Enhancer of split mgamma, helix-loop-helix): (embryonic stage 11, RNA in situ); (embryonic stage 10, RNA in situ); 2 more
- E2f1: (embryonic stage 10, RNA in situ); (embryonic stage 9, RNA in situ)
- E5: (embryonic stage 10, RNA in situ); (embryonic stage 12, RNA in situ); 2 more
- Ect3: (embryonic stage 10, RNA in situ); (embryonic stage 9, RNA in situ)
- ed: (embryonic stage 12, RNA in situ); (embryonic stage 11, RNA in situ)
- edl: (embryonic stage 9, RNA in situ); (embryonic stage 10, RNA in situ)
- egg: (embryonic stage 9, RNA in situ); (embryonic stage 10, RNA in situ)
- Elba2: (embryonic stage 10, RNA in situ); (embryonic stage 9, RNA in situ)
- emei: (embryonic stage 9, RNA in situ); (embryonic stage 10, RNA in situ)
- ems: (embryonic stage 10, RNA in situ); (embryonic stage 11, RNA in situ); 2 more
- en (engrailed): (embryonic stage 10, RNA in situ); (embryonic stage 11, RNA in situ); 2 more
- erm: (embryonic stage 9, RNA in situ); (embryonic stage 10, RNA in situ)
- esg: (embryonic stage 11, RNA in situ); (embryonic stage 12, RNA in situ); 2 more
- esn: (embryonic stage 12, RNA in situ); (embryonic stage 9, RNA in situ); 2 more
- Esp: (embryonic stage 12, RNA in situ); (embryonic stage 9, RNA in situ); 2 more
- exd: (embryonic stage 10, RNA in situ); (embryonic stage 9, RNA in situ)
- eya: (embryonic stage 9, RNA in situ); (embryonic stage 10, RNA in situ)
- fd102C: (embryonic stage 9, RNA in situ); (embryonic stage 10, RNA in situ)
- fj: (embryonic stage 9, RNA in situ); (embryonic stage 10, RNA in situ)
- Fkbp39: (embryonic stage 9, RNA in situ); (embryonic stage 10, RNA in situ)
- fkh: (embryonic stage 9, RNA in situ); (embryonic stage 10, RNA in situ)
- for: (embryonic stage 9, RNA in situ); (embryonic stage 12, RNA in situ); 2 more
- fra: (embryonic stage 11, RNA in situ); (embryonic stage 9, RNA in situ); 2 more
- frj: (embryonic stage 10, RNA in situ); (embryonic stage 9, RNA in situ)
- ft: (embryonic stage 10, RNA in situ); (embryonic stage 12, RNA in situ); 2 more
- fzy: (embryonic stage 10, RNA in situ); (embryonic stage 9, RNA in situ)
- Gbs-70E (Glycogen binding subunit 70E): (embryonic stage 10, RNA in situ); (embryonic stage 9, RNA in situ); 2 more
- gcm: (embryonic stage 11, RNA in situ); (embryonic stage 12, RNA in situ)
- Gdi: (embryonic stage 9, RNA in situ); (embryonic stage 10, RNA in situ)
- Gen: (embryonic stage 9, RNA in situ); (embryonic stage 10, RNA in situ)
- Gli: (embryonic stage 10, RNA in situ); (embryonic stage 9, RNA in situ)
- Glos (Gaulos): (embryonic stage 9, RNA in situ); (embryonic stage 10, RNA in situ)
- Gnf1: (embryonic stage 10, RNA in situ); (embryonic stage 9, RNA in situ)
- Grip84: (embryonic stage 12, RNA in situ); (embryonic stage 11, RNA in situ)
- grn: (embryonic stage 9, RNA in situ); (embryonic stage 10, RNA in situ)
- GstS1: (embryonic stage 10, RNA in situ); (embryonic stage 9, RNA in situ)
- gt: (embryonic stage 10, RNA in situ); (embryonic stage 9, RNA in situ); 2 more
- gukh: (embryonic stage 10, RNA in situ); (embryonic stage 9, RNA in situ)
- Hacl: (embryonic stage 9, RNA in situ); (embryonic stage 10, RNA in situ)
- halo: (embryonic stage 10, RNA in situ); (embryonic stage 9, RNA in situ)
- hang: (embryonic stage 9, RNA in situ); (embryonic stage 10, RNA in situ)
- hb: (embryonic stage 9, RNA in situ); (embryonic stage 10, RNA in situ)
- hd: (embryonic stage 10, RNA in situ); (embryonic stage 9, RNA in situ)
- HGTX: (embryonic stage 10, RNA in situ); (embryonic stage 9, RNA in situ)
- hid (head involution defective): (embryonic stage 12, RNA in situ); (embryonic stage 10, RNA in situ); 2 more
- hkb: (embryonic stage 9, RNA in situ); (embryonic stage 10, RNA in situ)
- hng2: (embryonic stage 10, RNA in situ); (embryonic stage 9, RNA in situ)
- homer: (embryonic stage 10, RNA in situ); (embryonic stage 9, RNA in situ)
- Hou: (embryonic stage 10, RNA in situ); (embryonic stage 9, RNA in situ)
- Hpf1: (embryonic stage 10, RNA in situ); (embryonic stage 9, RNA in situ)
- Hsdl2: (embryonic stage 9, RNA in situ); (embryonic stage 10, RNA in situ)
- Hsp27 (Heat shock protein 27): (embryonic stage 11, RNA in situ); (embryonic stage 12, RNA in situ)
- Hsp83: (embryonic stage 9, RNA in situ); (embryonic stage 10, RNA in situ)
- in: (embryonic stage 10, RNA in situ); (embryonic stage 9, RNA in situ)
- insc: (embryonic stage 10, RNA in situ); (embryonic stage 11, RNA in situ); 2 more
- insv: (embryonic stage 9, RNA in situ); (embryonic stage 10, RNA in situ)
- IntS4: (embryonic stage 9, RNA in situ); (embryonic stage 10, RNA in situ)
- Inx2: (embryonic stage 12, RNA in situ); (embryonic stage 9, RNA in situ); 2 more
- Inx3: (embryonic stage 11, RNA in situ); (embryonic stage 12, RNA in situ)

Identifier: FBbt:00015255
Parent terms: is a developing embryonic structure; is a head epidermis primordium; is a anterior ectoderm derivative; part of extended germ band embryo; part of dorsal closure embryo
